Organism: Homo sapiens
Source: ChEA3 tissue library, osteoblast
Content: genes co-expressed with the factor in samples of this tissue

Co-expressed genes (300):
AP1B1, PRPF4, DNAJC11, GPRIN1, PACSIN2, RAB1B, ASCC2, SF3B2, SRP68, NAT10, USP10, TMEM201, RAB35, NOC2L, MDH2, IPO4, GRB2, PPAN, CCDC86, CFL1, RAB5C, STIP1, POLR3A, TPM3, FARSA,
LRRC59, PES1, VARS1, EIF3B, NOP14, COTL1, SGTA, HGH1, VDAC1, GRWD1, SF3B4, ARF1, TUBB, SLC19A1, JPT2, SZRD1, GMEB2, ARHGDIA, PRXL2B, MYBBP1A, MFSD2A, PTDSS1, DPP3, TOMM34, CSTF2,
ERCC2, RAVER1, MLF2, U2AF2, KHSRP, TUBA1C, SIGMAR1, ACTG1, IMMT, ZBTB9, CFAP58, DBNL, PSMD2, ATIC, AP2M1, NUDCD3, PSME3, ATAD3A, TBC1D10B, FXR2, SNRPA, GEMIN4, CENPO, TMEM177, PHF23,
CLN6, CAPZB, PYCR3, HARS1, RHOG, EIF5A, CMTM7, CANT1, CCDC137, PMPCA, PPP2R1A, G6PC3, ORC1, WDR4, EIF4H, PANK4, EDC3, CABLES2, DAXX, SUV39H1, RBM10, FAM86C1P, RBM14, SEC23B, TUBB6,
TOP1, CLUH, RPL7L1, IMP4, APEX2, VPS37B, BOP1, PDSS1, THOP1, NCAPD3, PTPN1, ZC3H18, CCNE1, DNAJC5, GRPEL1, EHD4, B4GALT3, RFWD3, MED22, ZC3HC1, PFN1, FKBP1A, CD2BP2, TMCC2, DTL,
CAPN1, NOLC1, DNMT1, RIC8A, WBP11, CSK, RP11-343C2.11, TIMM22, LARS2, PDCD11, DUS2, SAE1, CCT3, GNAI2, YWHAE, ARSI, PIP5K1A, MCM4, ARMC6, ALAS1, CORO1A, TTI1, GTF2F1, NUP188, SSR2,
DHX37, HPDL, DCPS, GSK3A, PAK1, SLC45A3, HMGA2, WDR77, GJC1, NUP62, HNRNPAB, MCM10, CDC25A, UBQLN4, CD83, HNRNPUL1, POP1, FOSL1, SAP130, POLDIP2, FARSB, SMTN, TUBA1B, MCM6, PRPF19,
NACC1, C1orf74, MTHFD1, EFHD2, MCM5, BYSL, CCNE2, CNDP2, EPOP, TMEM164, FANCA, SF3A1, ACO2, PA2G4, EEF2KMT, ELAVL1, HMGA1, PAK4, PUF60, SSRP1, ELK1, WDR76, YKT6, UBA1, ARPC4,
KIF3C, RFT1, HM13, PAQR4, AGFG2, CDC37, PPP2R5D, ATP5F1B, ACOT7, NSFL1C, EFTUD2, CNOT9, RBM4, TAGLN2, ZNF280B, TUBB4B, VOPP1, MCM3, KLF16, MAPRE1, HASPIN, RPA1, TMEM222, KATNB1, CDCA7,
PRMT5, DPY19L2P1, CHMP6, DKC1, DOLPP1, GPKOW, CHMP1A, EARS2, NOP2, RP11-486B10.4, PIK3CD, MYC, ARPC1A, ELAC2, CDCA4, TOX2, PNP, INSYN2B, ACTR1A, SMYD5, UBL4A, CAMK2A, PRCC, PCBP1, VCP,
NKX3-1, DHX9, PSMD11, SUPT6H, ALDOA, EZR, PTBP1, DPF1, UXS1, SPINDOC, RHOQP1, RELT, TCF19, TOP3A, PRPF6, MRTO4, PLIN3, ENO1, CTU2, SLC35A4, IFRD2, CSRNP1, PFAS, FOXP4, PPP5C,
NOC4L, TLCD3A, METAP1, RTN4RL2, TBL3, TAX1BP3, RNPS1, DDX23, FIGNL1, AC011043.2, AC011841.1, BZW2, RP11-73M18.2, SMPD4, ZW10, EIF4A1, TOE1, PDAP1, ILF2, CPNE2, RAB8A, SHKBP1, TPD52L2, BMS1, AUNIP

Transcription factor: HIVEP3 (HIVEP zinc finger 3)
